# PD228585

Organism: Homo sapiens
Source: Probes & Drugs

Targets (10):
- POLB (DNA polymerase beta): biochemical pActivity 6.05
- CASP7 (caspase 7): biochemical pActivity 5.0
- ALDH1A1 (aldehyde dehydrogenase 1 family member A1): biochemical pActivity 4.4
- IMPA1 (inositol monophosphatase 1): biochemical pActivity 5.9
- CASP1 (caspase 1): biochemical pActivity 5.0
- HSD17B10 (hydroxysteroid 17-beta dehydrogenase 10): biochemical pActivity 4.6
- KDM4E (lysine demethylase 4E): biochemical pActivity 4.6
- AMPC: biochemical pActivity 4.3
- HPGD (15-hydroxyprostaglandin dehydrogenase): biochemical pActivity 4.6
- TSHR (thyroid stimulating hormone receptor): biochemical pActivity 4.6
